Organism: Homo sapiens
Source: miEAA, miRTarBase mature

microRNAs (1):
hsa-miR-26b-5p

microRNA set: SLC1A6
